2',3'-cyclic-nucleotide 3'-phosphodiesterase activity
Arabidopsis thaliana, Gene Ontology annotations

Catalysis of the reaction: nucleoside 2',3'-cyclic phosphate + H2O = nucleoside 2'-phosphate.

Identifier: GO:0004113
Synonyms: 2',3'-cyclic nucleotide 3'-phosphodiesterase activity
Parent terms: is a cyclic-nucleotide phosphodiesterase activity
Aspect: molecular function
Evidence codes: IBA biological aspect of ancestor; IEA electronic annotation

Genes annotated directly (2):
- AT4G18930 (RNA ligase/cyclic nucleotide phosphodiesterase family protein): enables, IEA; IBA
- AT4G18940 (RNA ligase/cyclic nucleotide phosphodiesterase family protein): enables, IBA
